HUO9
Homo sapiens, Harmonizome dataset COSMIC Cell Line Gene Mutation Profiles

Set type: cell line
Association: gene-cell line associations by mutation of gene in cell line
Measurement: gene mutation by data aggregation

Genes (423):
AARS1, ABTB3, ACAD11, ADAM10, ADAMTS15, ADAMTSL3, ADGRA3, ADGRF1, ADGRL3, ADORA1, AHNAK2, AK8, AKAP13, AKAP3, AKAP8L, ANK3, ANKH, ANKMY2, ANKRD18A, APC2, APOB, APOH, APOL3, AQP5, ARAP2,
ARHGAP19, ARHGEF10, ASPM, ASTN2, ATG2A, ATG2B, ATP10B, ATP11A, ATP1B1, ATP2A1, ATP6V0A1, ATXN3, ATXN7L1, B3GALT2, B3GALT4, BAHCC1, BARHL1, BAZ2A, BCAS4, BCL9L, BLTP3B, BSN, BTK, BUB1, C4A,
C4B, CACNA1I, CAPN5, CAPSL, CASQ1, CCDC28B, CCDC91, CCL15, CCNC, CD1D, CD300LF, CD93, CDC14B, CDH20, CDH7, CDK6, CDR2, CEP192, CEP68, CHAD, CHD1L, CHST12, CLSTN2, CNTN2, COL11A1,
COL18A1, COL6A2, CPAMD8, CPSF1, CRB1, CROCC, CSE1L, CSRP2, CTNNA1, CUL2, CYP4A22, CYP4B1, DAZAP1, DCAKD, DDX12P, DDX5, DMD, DMGDH, DNAH3, DNAH6, DNAI7, DNM3, DOCK10, DOT1L, DTNBP1,
DUSP18, DVL2, DVL3, EGFR, ELK4, EP400, EPB41L1, EPHA10, EPHB6, ERMAP, ERO1B, EVA1B, EVC, EXOC3L4, EYS, F5, FAM186A, FAM193A, FANCM, FASN, FAT1, FAT4, FBXL18, FBXL2, FBXW5,
FGFRL1, FICD, FKBP15, FLG, FOXD3, FOXD4L1, FOXK2, FREM2, FRG2C, FSCN3, GALC, GCN1, GGA2, GGN, GIMAP8, GLDN, GOLGA8H, GOLGA8IP, GPR152, GPR158, GPX1, GRIK2, GRM2, GSDMA, GUSB,
H2BC18, HAL, HAPLN3, HDAC8, HEPHL1, HERC2, HIPK2, HLA-C, HLA-G, HNRNPR, HRNR, HS6ST3, HSF2, HUWE1, IFT140, IGDCC3, IKBKE, IL16, IL1B, IL37, INCENP, INTS2, ITGA7, ITGAX, ITIH3,
ITPR3, JAG2, JCAD, JMJD1C, KCNMA1, KDM1A, KDM5C, KIAA1217, KIAA1614, KIAA1671, KLF17, KLHL27, KNL1, KRT77, KRT8, KRTAP5-10, LAMB2, LDB1, LGI4, LHCGR, LHX4, LINGO1, LMTK1, LRRC24, LRRC45,
LRRC66, LRRC7, LRRIQ1, LRRN4CL, LSM14B, LTK, MACF1, MAGEC1, MAMDC4, MAP1B, MAP2K5, MAP3K1, MAP4, METTL25B, MFHAS1, MGAM, MMP1, MMP12, MOSPD2, MRPS17, MS4A10, MTCL1, MUC12, MUC16, MUC3A,
MUC3B, MUC4, MX2, MYCL, MYH10, MYO5A, N4BP2L2, NBPF10, NCAN, NCBP1, NEO1, NID1, NLRP12, NR1H4, NRAP, NSMAF, NTN1, NUP35, OGFRL1, OR10W1, OR10X1, OR2A2, OR2H1, OR2L8, OR2T33,
ORM1, OTOF, OXNAD1, PARP3, PARP9, PBRM1, PCDHA12, PCDHA3, PCDHA4, PCDHB1, PCDHG@, PCDHGA2, PDE11A, PDK4, PDZD9, PGBD2, PGLYRP3, PGLYRP4, PITPNM1, PLA2G4D, PLXNB2, PMCH, PML, POLRMT, POM121C,
POT1, PPAN, PPAN-P2RY11, PPARGC1B, PPID, PPM1D, PPP1R15A, PPP1R21, PRRC2A, PRRC2C, PTCD1, PTCH1, PTCHD4, PTPN13, PTPRN2, PTPRO, PUM2, RAD51D, RANBP17, RB1, RBMXL2, RECK, RFPL2, RGS3, RGS6,
RHPN2, RIPOR3, RMDN3, RNF114, RNF43, ROBO3, RP1, RSF1, RSU1, RTN3, SARDH, SASH3, SCAND3, SCRIB, SELPLG, SEMA5B, SEMA7A, SETD2, SH2B2, SIDT2, SLC13A4, SLC15A5, SLC18A1, SLC1A3, SLC22A1,
SLC29A3, SLC35F5, SLC38A7, SLC44A3, SLC66A3, SLC6A20, SLC7A6, SLC9D1, SLFN12L, SLIT3, SOHLH1, SPATA31A6, SPATA31D1, SPATA31D4, SPDEF, SPNS2, SPRYD3, SPTBN5, SSX5, STAG2, SUN1, SUN2, SUSD4, SYF2, SYNE2,
TACC1, TAF15, TAF2, TCERG1L, TDRD12, TELO2, TEX101, TFRC, TGFBI, TGM6, TINAG, TJP1, TKT, TMEM106B, TMEM61, TNFSF13B, TNS3, TNXB, TOE1, TOP2A, TRIM29, TRIM48, TRIM51, TRIM65, TRMT2A,
TRNT1, TRPM2, TRPM5, TSGA10, TTN, TUBB6, UBE3C, UMPS, UNC13D, UNC79, UNC80, UPK3B, USH2A, USP29, VANGL2, VEGFB, VPREB1, VSX2, VWF, WDFY4, WDR19, WWC1, XIRP2, YBX1, YEATS2,
ZBTB48, ZC2HC1C, ZC3H18, ZFHX4, ZFP64, ZFR2, ZMYM2, ZNF114, ZNF208, ZNF217, ZNF266, ZNF273, ZNF429, ZNF45, ZNF557, ZNF609, ZNF709, ZNF750, ZNF776, ZNF786, ZNF839, ZP1, ZSWIM8
